# Congenital Myasthenic Syndrome 23

Organism: Homo sapiens
Source: Rat Genome Database disease ontology annotations
Evidence codes: IAGP association of genotype and phenotype

Genes annotated directly (1):
- SLC25A1 (solute carrier family 25 member 1): IAGP from ClinVar; IAGP from OMIM; IAGP from ClinVar PMID:17576681; 3 more

Identifier: DOID:9009245
Synonyms: CMS23; congenital myasthenic syndrome 23, presynaptic
Parent terms: is a congenital myasthenic syndrome
